Organism: Homo sapiens
Source: miEAA, NPInter mature

microRNAs (1):
- hsa-miR-100-5p

microRNA set: ATP6AP1L
